GO0009925 basal plasma membrane
Rattus norvegicus, miEAA, miRWalk GO mature

microRNAs (1):
- rno-miR-494-3p
